Organism: Gallus gallus
Source: Gene Ontology annotations
Aspect: molecular function
Evidence codes: IBA biological aspect of ancestor; IEA electronic annotation

Genes annotated directly (1):
- FUK: enables, IEA; IBA

GO term: fucokinase activity
Catalysis of the reaction: L-fucose + ATP = beta-L-fucose 1-phosphate + ADP + 2 H+.
Identifier: GO:0050201
Parent terms: is a kinase activity; is a phosphotransferase activity, alcohol group as acceptor
